Set: Human Exc L5 FEZF2 CSN1S1
Species: Homo sapiens
Database: Enrichr library Allen Brain Atlas 10x scRNA 2021
Set type: marker genes of a cell type
Resource: https://portal.brain-map.org/

Up-regulated or higher (1834):
TOMM70, CLUH, INKA2, NDUFAF7, POLR2J2, AGO2, TXLNG, MED31, CNOT1, ERGIC3, DBF4, ALKBH3, RAVER2, SCYL3, SETDB1, SREK1IP1, ATP6AP1L, BCAS2, ATP5MC3, KRT222, LIG4, CCNT1, DCAF7, MLF2, NT5C3A,
ABHD3, CMTR1, SEZ6L2, DROSHA, MEAF6, SNX2, CCDC18, CTSD, UGGT1, ERGIC2, LOC339874, RBM28, MTRF1L, THAP4, FARSA, LOC105370348, SGPP1, SLC33A1, ATP5MC1, UBE2Q1, TAP2, SOD2, PSMC1, CRCP, ZMYM5,
LRIF1, PNMA3, TMA7, CBX7, LOC105379173, PRKAA1, TRAP1, DNAJC18, EIF3J, DUSP6, SIAH2, MTM1, LOC105375967, RNF34, ZNF749, EXOC3, BBS5, LOC105375383, SRPRA, NCR3LG1, VCPKMT, HYDIN, OSER1, RUNDC1, MOB1B,
ICE2, RCOR1, NUP107, FLVCR1, MRPS11, RMND1, PGP, ARPC5L, ZNF487, UBE2I, DCTN5, FBRSL1, EIF3L, TIMM23B, PYGB, TRUB1, DNAJC2, ZNF589, TXNL1, IRAG1-AS1, SLC25A53, RANBP10, LRRC4B, PHC1, EFHC1,
SHANK1, NAAA, TIMCC, ZNF24, TUBGCP2, VPS11, CMPK1, ANXA8, TPT1, SIKE1, DPF1, PTPRN, RAB11A, ATP2B3, WDR45, SIRT2, PPP1R7, NUDCD2, BTBD1, LOC105371130, TNFRSF21, FIG4, POLR1A, CDC25B, LOC105373204,
FHIP2A, CA5B, PNMA1, NCS1, TMEM9B, RTF1, THUMPD3, LRP11, GOSR1, FAM76A, LOC105378663, LSG1, DMAP1, CNKSR3, MAPK1IP1L, UPF2, UBE2M, LOC100506860, ABCD4, CD2AP, LOC105370541, SNX30, TRIM46, RUSC1, ERVK13-1,
CYB561, TMEM116, PSMD13, HES6, TBP, P3H1, CCDC125, MORC3, ABHD5, GDAP1L1, LZTR1, MRPL4, WDR20, SLC25A51, SULF2, GSTK1, TAF4B, ZMYM6, LOC105376425, LOC105376253, CEP85, PRPF19, NRDE2, PAPPA, MGAT4B,
EFTUD2, RARS1, TMLHE, SRI, MIPEP, IRF2, LDLR, HDLBP, MIER3, VAMP3, LOC105374450, SRFBP1, PDPK1, SAMHD1, ACADVL, CBL, BZW2, HMCES, NBPF8, CSTB, DNAJC9, KIN, SLC25A28, LONP1, ANKRD18DP,
CDC123, PAQR7, LRRC40, METTL24, RHOQ, ZNF236, PARL, LOC101930114, EFL1, BOLA3, SLC37A1, TSTD2, RIOK3, TMEM43, KIF3B, THOC5, LOC100506944, SLC9A6, PSMD12, MBLAC2, LOC101927400, HSPA13, SAP130, PSMC6, FNDC4,
GNG7, NBPF9, PPP6C, DYNLT1, VPS33A, CLEC2L, FBXO22, JRK, FBH1, RNF103-CHMP3, TMOD3, VPS26C, XPC, HIPK3, ZNF197, IPO8, KCTD20, SDHA, BCL2L13, SOCS4, ENSA, UPF3B, PLAC8L1, E2F6, WDR35,
SCPEP1, DLD, CCDC47, ILF3, ATXN2L, ATP5F1D, MTRFR, YEATS4, ZNF266, RBM12B, ACTN4, POLR2J3, ENDOD1, CASP8AP2, COPS8, LOC101930026, EXOC7, TUBA4A, GPR137B, INA, SLC25A29, SEC14L1, LYPLA1, IFT52, APOL2,
STX10, ARPC3, SNX24, LOC101928451, USP10, FKBP14, DNMBP, TMF1, LOC101927178, SEC24C, DDX18, CNOT7, CAPN2, SLC1A4, CAAP1, ABHD17B, TMX1, KIAA1586, CDK5RAP3, TPI1, HMGN4, TKT, NFYC, PEPD, NCOA4,
MTG2, ARNT, MRPL15, ZNF815P, AZIN2, KCNA2, MYL6, KDSR, BRAT1, TMEM62, DDX3Y, MRPL18, ZRSR2, CTDSPL2, ABITRAM, NRBF2, DCTN2, MTRF1, CORO1C, SLC25A11, LSM10, ANKRD42, PLXDC1, WBP4, DENR,
COQ9, OSTM1, ACSL1, RNASEH1, GSKIP, SUPV3L1, RALB, NKRF, RECQL, RIPK1, CPO, NCBP2, NEURL1, ZNF214, SLC35B4, SPATA2L, EVI5L, ZBED5, LOC105376434, PSMD4, BBS2, TOR1B, COG3, EPM2A, FGF9,
PNPLA8, CNEP1R1, RRP8, ATG4B, GNAI3, PRRT1, LOC105373850, POP1, ERICH1, NUP35, REXO2, SULT1A1, MTRES1, LOC105379239, CROCCP3, HYCC1, GPR107, POMGNT2, TIPRL, DYSF, HCFC2, BRF1, GPR162, CKMT2-AS1, DNAJA3,
CCDC149, ATP5F1A, SEPTIN6, GRAMD1A, RAB5A, PIH1D1, HERPUD1, FBXO38, LOC285074, SCAP, CMAS, LMLN, SEC22C, TBC1D31, INSIG2, PCID2, TRIP4, LOC101928464, LOC102723582, NDUFS8, IKBKB, ALKBH8, EIF4ENIF1, RRN3P1, NCDN,
ASB8, RPS27L, IDI1, PISD, VAPB, LOC339529, PHB2, SRSF9, BMS1, CA5BP1, MED17, MRPL35, HDAC3, USP30, DUT, MARK2, EFCAB14, ATP6V0A2, STX1B, ZNF439, RPAIN, STAM2, RTF2, ZFYVE27, SLC22A5,
TPRG1L, MSL1, IQCE, ATP5MG, DDX3X, CSGALNACT2, LOC105373568, ELAVL1, LOC105379193, CILK1, FAM193B, EML2, TRDMT1, EEF1AKMT2, PMS2P5, LOC105370555, LOC642852, TTL, SAFB, HTATIP2, SEC61A2, WDR75, DNAAF1, LINC01551, PNN,
PUDP, EIF4E, RLIM, EFNB2, CALCOCO2, PAQR8, HDHD3, PEX14, RASSF5, HBP1, LMTK1, TBC1D30, RPRD1B, UBE2V2, CRYZL1, SRGAP2-AS1, ISG20L2, CTNNBL1, LOC105374168, VCP, LOC105370550, COPZ1, LOC105376935, CCNL2, COPS7A,
PEX5, CCDC181, TXNDC9, WBP2NL, LOC105377994, ILK, ST3GAL2, DAB2IP, ETF1, COPG2, GLYR1, CEP76, GPHRA, CDKL2, ARL13B, LOC102724530, POGLUT1, DNAJC27, JPH3, LAPTM4A, CARINH, LOC105374505, TUBB4B, PDCD7, TRMO,
LEPROTL1, UBE2D4, RCCD1, BIRC6-AS2, LOC105372734, LYNX1, EIF4E3, ZFP90, RAB30-DT, SLC31A1, PPP2CA, CDKL3, LOC101929285, IST1, DDIT3, GFOD2, RHBDD2, OSGIN2, AZI2, FKBP9, GRIPAP1, RIOK2, CCDC85B, EIF2AK4, C1GALT1,
USP4, CHP1, COX5B, UBE2D1, MMS19, BHLHE40-AS1, AK9, ZSCAN25, L3HYPDH, DCUN1D2, CNIH3, TXNL4A, CIBAR1, CROCC, DCAF1, COPS2, AGK, P4HB, RAP2C-AS1, DEAF1, CDK5RAP1, WARS1, LIMA1, ATG16L1, PACS2,
BCOR, PAK2, HSPD1, DHX35, CARM1, SACM1L, LIPA, DNAI4, ECHDC1, ARSB, CTNNA1, LOC730268, COPB1, ZC3H15, SLC3A2, GSTCD, SRP19, HNRNPH3, RUNDC3A, LOC105372752, CSRNP2, EIF2AK1, USP53, ATP6V0E1, SMYD2,
STAU1, CACHD1, FAM85A, AFG3L2, R3HCC1L, MKKS, NPLOC4, ANGPT2, ARMH4, GOLGA3, LASP1, SLC25A37, MRPL45, PLEC, ERLEC1, METTL21EP, KLHL11, ABHD12, ATMIN, CPT1A, ANKRD46, DCTN6, KDM4A, TAF3, ABCC1,
PLEKHB2, NOP56, SNX6, UNC50, EIF2B3, NIPA1, ZBTB11, NSUN2, RABGGTB, CLTB, PIN1, WDR44, PRORP, COG7, RAD18, ITGAV, C2CD2, LOC105369825, ATP6V0B, RMND5B, TDG, LZIC, NDUFB1, ZSWIM8, ZC3H12C,
KLHL36, PSME3, TLCD5, HNRNPM, GTF2H1, JAKMIP3, TAPBP, SNX1, SPCS2, ZDHHC5, GOLGA7, LOC101927502, SDF2, SEC23IP, CCDC191, NAA15, CUL9, EIF3A, ZMAT2, USP32P1, CD163L1, TOPORS, SEC61A1, ZMAT3, RAB11FIP5,
NADK, LOC100128340, LMTK3, PDE6B, TIMM44, PPM1G, ACIN1, ZC3H7A, NAA50, MIPEPP3, DENND10, LOC105378404, ZNF397, LOC105375631, TRIM24, DPH3, PMPCA, SLC10A7, UQCR10, LOC105371026, CIAO1, MPHOSPH6, GBA3, MLXIPL, DHRS7,
ZFAND5, SDHAP3, MFN2, LOC220729, LOC105375724, SLC45A1, GTF3C2, HMOX2, FBXO4, PPP4R2, PPTC7, PCYOX1L, SLC46A3, VASH2, C3orf80, PSMD11, CENPV, ABCA17P, TENT4A, UBLCP1, QTRT1, GRB2, PIGB, VPS33B, RPL32P3,
TPD52L2, ALG2, LOC102723794, BCAS4, STRADB, PTP4A2, CYP4X1, ADAM19, TFRC, DPM1, CRISPLD1, VPS26B, MAB21L3, MRPL1, ZFYVE1, PCYT1A, FILIP1L, ROGDI, PARG, GLT1D1, C1orf35, GNL1, MTMR4, ERCC4, LOC101927340,
PHF6, LOC105377899, FBXL15, STX18, APBB3, LRRC8A, UBTD2, MED19, PC, ARHGDIG, CAMK1G, DZANK1, HADHB, KCTD10, RPS21, COX19, COQ10B, TCERG1L, IL7, PRR3, DHX57, NDUFV1, ZNF276, HARS1, NUP214,
FASTKD2, SLC25A17, SARNP, CUTALP, RABL2B, TSLIG2, NUCLEOLIN, HSPA14, SLC39A14, BAZ1B, TRAPPC10, PIGG, SLC9A1, USP2, MRPL30, CHD8, FEZF2, ACADSB, NDUFB4, MRPS7, TUBG2, PRKAG2-AS1, TMED8, SS18L1, CHMP7,
NKIRAS1, TFAM, PRR14L, TEX10, DAB2, NXPE3, LOC100996732, GAN, GTF2A1, TTBK1, PRPF40B, NTAN1, TNFRSF25, NDUFS5, ZMPSTE24, SRD5A1, RAB5B, ARMCX3, C15orf61, OGFOD1, ZFR2, B3GAT1, DRAP1, NUP205, PAGR1,
ANGEL1, PGGT1B, CCDC12, PILRA, PDE6D, LOC105375254, MPZL1, RHBDD3, CDADC1, BANP, UNC45A, DCAF12, EPDR1, EFL1P1, ZBTB43, FAM162A, SSR1, FSIP1, PABIR2, NRP2, PARD6G, MRPS16, BRI3BP, SSB, UFM1,
C3orf38, LOC105377211, CDK7, TUT7, VCPIP1, PMM2, UCHL5, MARK4, ST3GAL1, NUDC, SRSF4, EED, SEC13, SETD4, PAXIP1, MCCC2, SH2D3C, SMIM7, NCAPG2, UBE2J2, PWP1, TCEA1, CRK, CTTNBP2NL, LOC101928678,
IRS2, ZNF333, DNTTIP1, SLC9A8, FRA10AC1, RAB37, DTD2, KAT8, DDX46, CABYR, MBD2, UQCRB, SPRED3, KDM3A, PELI1, BCR, FKBP1B, EIF2AK2, MTFR1, LSM5, COQ3, C6orf136, MAGEF1, POU6F1, ZW10,
MFAP3L, RNF128, SSTR2, CYP46A1, LCMT1, MED14, C5orf15, UBE2G1, RSBN1, ENPP4, NMNAT1, SF3A3, SARS1, SRSF8, ATP6V1G1, MAD1L1, INTS12, LOC150776, FAM120C, ZFYVE26, OXTR, KCTD9, ARPC5, NSUN3, CALU,
NDC1, CDK5RAP2, POLR3G, UBAP2L, CKAP2, SPRY4, LRSAM1, HEATR4, YTHDF2, CHCHD10, BRD2, RDH11, SLC30A6, CEBPG, RAP1B, CLPX, LGALS8, DRC4, TIGD7, MRPS25, MPC2, RLIG1, ZNF343, SEH1L, CLCN5,
MIOS, RHBDD1, TRMT2B, DHRSX, PCSK7, FBXO17, CHFR, ZNF721, SRSF6, CYSTM1, SUSD1, HSPA8, DDX52, MCM3AP, PTGES3, TATDN3, PITRM1, CAMSAP1, ARRB2, AZIN1, GPD1L, SKI, CPEB1-AS1, PDCD6IPP2, HAPLN4,
PTCHD1, LOC101927151, ATG14, NBPF15, SHLD2, COMT, EIF4E2, HIGD1A, PARP1, CAMLG, KBTBD3, SAP30, RPF1, SLC38A7, ZDHHC7, DIS3, LOC105374640, ZNF592, EFCAB6, CHMP2B, DMAC2L, FAM161A, SMS, CCNB1IP1, AGPAT3,
MEGF8, MTERF4, COPS4, IGSF9B, TAPT1, MDM2, RAB10, PPWD1, MAML1, ACO2, GK, GYG1, AMD1, TET2-AS1, RPS6KL1, ISCA1, OTUD3, CCT5, RABL3, ZNF84, RAB3D, C4orf50, MEST, SELENOT, RALY,
RHBDL2, SWT1, SNX19, SMYD4, CCND3, LOC101929147, MLF1, TMEM161B, MRPS34, HM13, TRAF6, SSBP4, ANKRD52, IL12A-AS1, CEP295, ZC3H8, NEIL1, CLPTM1, ZNF346, CCDC34, EMC7, TUBGCP4, PARGP1, MAN2B2, ENTPD6,
SMURF2, HSPA4, SNX29, KIF5A, CNOT10, KDM3B, MTMR10, NIPSNAP2, KIF9, GTF2H5, PGBD1, AP1S1, RRP1B, VPS37A, API5, HNRNPA1L2, TOR1AIP1, TPCN2, DCTN4, HPS1, SDAD1, GIPC1, DNAJC11, DELE1, SHFL,
SLC37A3, ANXA6, SMC1A, ELMOD3, LSM12, YTHDF3, SYNRG, ARHGDIA, RNF7, ABCG1, FHIP1B, IFT81, C6orf163, ADCY3, TERF2, PCYOX1, NPIPA1, ARCN1, PRSS3, KANSL3, HMGXB4, TMEM120B, THUMPD1, MISO1, ME2,
MAP1LC3B, DDX50, LOC105377450, MYO19, ARF1, GPR75-ASB3, PLAA, EIPR1, UBB, CRELD1, LOC100996724, RABEPK, DHDDS, KLHDC4, CCNDBP1, TMEM87A, LIMK1, LOC105369168, TCFL5, VTA1, SMAD4, MALAT1, NDUFC1, DLG3, PSD,
LOC400706, VAT1L, LOC105369208, INTU, DAG1, WAPL, LOC105370486, NAP1L2, IFFO1, ZNF511, SNRK, SFXN3, UHMK1, SNRPA1, LARP4, C1orf122, THUMPD3-AS1, ADGRA1, SIRT5, AP5Z1, IPO9-AS1, NDUFAF4, ZNF714, ZNF746, ARL17B,
TARS2, CDC42SE1, GNPTG, LOC105374516, RIOK1, RNF10, CFAP46, DIS3L, MGC72080, CCM2, SH3GLB2, ILKAP, POLR2E, FOXK1, LOC105373489, PLA2G4C, ATF6B, FAM131A, EEF1A2, AKTIP, RNF185, CDC16, KIFBP, PSTK, KIF27,
ZBTB7A, GRSF1, GXYLT1P3, RNF14, SNRNP48, SS18L2, ZNF331, RAB12, NAA30, ANKLE2, DNAAF5, MTRR, PUM3, AMFR, CFAP61, SEC11C, ABCD3, UTP20, PKD1P6, METTL3, COA5, IGBP1, MRPL19, CDC42BPB, NFXL1,
SMDT1, POC5, PDCD11, KLHL20, CLEC11A, TSNARE1, SET, ZNF594, SLC5A8, LOC105377484, LANCL2, MRPS31, METAP2, SLF2, STK36, LOC101928981, PARVB, USP38, FOXG1, GLB1L3, NSFL1C, H2AZ1, MAP3K3, LOC101926980, TRIM4,
AUP1, GPHRB, GABARAP, SERPINB9, STK24, BEX5, LACTB, CBLL1, IFT54, POFUT3, EXOSC10, EIF2AK3, UTP4, TLE1, SUCLA2, MAP3K21, CACNG7, FAM216A, TENT4B, GMPS, ALDH1L2, SKIC8, SPEF1, LARS2, IDE,
C16orf46, LOC105377076, ACAT1, ABCA11P, ARLN, MAEA, CKMT1B, IDH2, MEAK7, USP36, CEP15, ZNF800, MOGS, TAF11, TMEM243, ZFAS1, CPNE1, FANCM, VMA12, IFT38, ANKRD29, ASPHD1, SLC7A1, C12orf76, LOC101928307,
MRPL34, TMEM39A, ACTR3, RNF168, HADHA, LOC100506753, SCARA3, LOC101928524, CASC2, TMED2, UBAP1, POLR2B, NUP98, CPNE3, COX10, TTC12, LOC100287290, SART3, YARS1, LOC105369508, YPEL5, DRC9, PMS2P4, NUP50, EIF3K,
GPR19, PGAP2, ARHGAP27P1, SELENOF, CEP89, ADAM20, MRS2, KRTAP5-AS1, NARF, SLC7A6, SMG1P5, WARS2, MECR, IGFL4, PIGS, LOC105375062, EIF2S1, CYP51A1, SPTLC1, MAPRE3, MAP1A, CAPRIN1, SGSM2, GOLGA1, NECAP1,
BAG4, RWDD1, FAM234A, GET1, JHY, ATPAF1, CWC15, GGH, ZNF175, GOLM1, ARFIP1, ABCC10, SAE1, METTL16, LOC105378083, ENTREP3, ARL8A, P3H2-AS1, RBM27, FAM120AOS, LOC101927211, LMAN1, LOC105378157, CARS1, MRPS27,
POC1B, USP42, XXYLT1, FAM53C, ENO1, DPH5, PHF11, PROS1, ZDHHC3, SNX4, MANSC1, PKDCC, SLC45A4, XYLB, GTF2B, RALGDS, VKORC1L1, SLC22A14, ACTR1B, DIPK1B, TSEN2, GRB14, HERC2P2, SUPT16H, FDX1,
RPLP2, IFNAR2, GAS6, DPF2, ZNF81, SF3B2, MIMS1, BUD23, LSS, INPP5E, PTPRF, TBCEL, STRAP, PTP4A1, ATG3, TRMT1L, TMUB2, ERI3, ING4, DNAJA2, CCKBR, CCAR2, HDHD2, NBN, VWA5A,
RNF207, UBE2E1, CLINT1, PTDSS1, SLC71A1, LINC00630, NDUFAF6, DCTN3, IFT56, CIAPIN1, AKIRIN1, SLC30A7, SLC25A14, DNAAF10, BBOF1, EVA1C, FLOT1, GCN1, QRSL1, MLH1, DENND6B, TFDP1, PSMA6, WTAP, OSBPL2,
MARCHF2, KLHL28, MFAP1, LRTM1, CHMP4B, AHSA2P, PRPF6, IAH1, MEIKIN, FRG1BP, LOC100506124, OTUD6B-AS1, PXYLP1, ATP5F1C, UFL1, SLK, ZNF189, PARP16, MYNN, SAR1B, DALRD3, WDR91, POR, NCKAP5L, SETD3,
LINC00673, GHITM, RRM2B, PDXDC2P, PRPF39, KLHDC1, SMARCA5, ITGB3BP, TPP1, HES4, PER1, RC3H2, MAP2K7, USPL1, POLG, NEFH, CHCHD6, VASH1, TBC1D9B, SPMIP6, DNAJB4, TATDN1, ZDHHC11, FBXL18, PDZD7,
SLC30A5, SMARCA4, FAN1, ZNHIT6, MRPS5, LYSMD3, FBXW8, PUS7, SPRYD7, LOC101926935, RBBP5, CRAMP1, FOXG1-AS1, L3MBTL1, LOC105377591, SPNS1, SNRNP40, LIN52, HDX, PLEKHG5, RER1, PSMD2, NBPF12, ZNF430, LINC00839,
ZNF302, KLHL18, BORCS5, SLC25A25, POLR3C, EIF3B, TNRC18, ZNF260, ARHGAP35, PKD1P1, MARS1, KHDRBS1, PIGZ, ACOX1, AK6, ANKDD1A, SPAST, LOC284581, DNAJC16, SEPTIN4, PXDNL, PTS, NUTM2A-AS1, IGF2R, LOC101929709,
ZBTB4, RAB3A, VAMP1, HEATR1, CHD4, SMARCE1, SLC26A8, ZNF562, AQR, ARHGEF2, USP8, PRDX5, ZNF564, GARRE1, VPS51, LOC283683, SEPTIN3, ARMC10, CCDC28A, MPHOSPH10, DCP1A, ELOA, PPT1, PSMB7, SLC6A6,
IQCK, CPPED1, RNF213, GGA1, ASPNAT, LOC101930010, GLUD1, FBXO45, MRPL51, NDUFA12, NOP58, ANO8, EDRF1, NDUFAB1, HEXB, SEL1L, RIPOR1, FBXO16, LOC105369503, DIAPH1, XRRA1, ANKRD40, ZUP1, RCL1, ZC3H18,
BRSK2, PDIA3, TAMM41, RUFY1, STK10, MPP1, REL, FAM217B, DNAJC8, LOC105370504, PLOD3, NDUFS2, BAZ1A, ATXN3, CYB5B, CTSL, PTCD2, YIPF6, NF2, LOC105378181, TLK2, AFG2B, RBBP4, NDUFB6, PRKD3,
ILRUN, ACBD5, AK2, ATAD2, ZNF69, ZNF146, LDHA, PSMB1, CCSAP, CD59, AMZ2, ZBTB21, IFT88, ZNF250, SMU1, CEBPZ, PTGR1, GDI2, SH3RF1, CREM, GOLGA2, SLC22A15, TMEM222, USP7, TMEM44,
CWC22, CAVIN4, CHD1L, HADH, ZNF12, ABHD13, TAFAZZIN, ITGA7, TRNAU1AP, UGCG, ACSF3, FBXO41, GTF3A, LSM8, RAB39A, CYP2U1, ANKRD49, LOC100134868, SLC25A40, ZNF767P, PTPDC1, NCLN, FAM177A1, ZNF507, GGA3,
CYB5R3, VXN, DPP9, SLC25A4, SRPRB, RAB8B, UTP18, RNFT2, GIGYF1, USP5, DPY19L2P4, SEC23B, TSLIG3B, WASHC5, CDV3, NAE1, ACOT1, PRCP, COPS3, DNASE1, RNF20, ARMCX1, KAT2A, ZNF224, SCN4B,
ARFGAP1, SMARCC2, SDHAF3, CTSB, GARS1, RIMKLA, PEX7, MOAP1, COX7B, DCAF16, ATP5PF, GNL3L, TCEA2, RBM41, NRBP1, COQ6, RAI1, RRP12, ZNF281, TTI1, ZNF226, KATNIP, SLC39A9, LOC102724422, SRA1,
SPRY3, ZFP14, SEM1, UBXN7, CPSF7, LAS1L, PIGL, TDP2, LRRC37B, LOC101928977, LRRC37A2, PINK1, QRICH1, COX6C, TRMT61B, PGK1, UBAP1L, LIN28B, BAHCC1, ACOT7, FAM219A, LOC100289097, C6orf89, PTPN21, SPCS3,
POLR1F, MRRF, CLDN12, PPP2R2D, POLR1C, MRPL32, KATNB1, IMPDH1, COPS9, CAP1, NUFIP1, ANKRD30BP2, RELL2, DNAJC24, IFT140, UFSP2, BHLHE40, SUPT6H, ANXA11, RNF216P1, SYT12, LOC101928020, RFNG, SNW1, RRN3,
ST13, HSPA9, DGLUCY, LOC101928556, GRHPR, RBMX, GATAD2A, NAA60, RAD52, POMP, ARFGAP2, NARS1, RSU1, LOC105373606, ZNF133, LOC654841, PABPC1, DNAJC5, LINC01138, PGAM1, TAF1B, PEX1, ARC, LOC105371084, TCTN1,
LOC101930091, VEGFA, LOC100996723, AAGAB, GARIN1A, CLCN7, PRKCZ, RANBP6, DGCR2, KLHL22, PLEKHM1, BLMH, ERGIC1, MKRN2, NUP188, CWC25, RO60, IGIP, TMEM33, DPY19L2P2, TAF4, PICK1, UQCRFS1, SOCS7, GAS2L1,
GCLM, COPS6, FBXO3, BNIP2, TPR, VIRMA, NNT-AS1, MAPK8IP2, SLC27A4, RNF4, FLYWCH1, ANKRD19P, DNHD1, HNRNPL, LOC105371068, SLC25A24, SLC9D1, NDUFA8, ANKRD26P3, GREM2, USP46, SYF2, ZNF112, WIPI1, CWF19L2,
TDRP, MEG9, SIN3A, DBT, RNF169, ABCB7, AP2A2, RIPK2, PRKRA, TYW1B, YIPF4, DARS1, RBM23, CHSY1, NOL9, TMED5, GLS2, GCSH, IFNGR1, CEP78, PNRC1, SOCS6, STAC2, TXLNGY, BCL7A,
XRN2, IER5L, SERTAD4, NDUFB10, NUP54, RSRC2, CEPT1, CSE1L, CUL2

Down-regulated or lower (9):
GNAL, STARD13, RUNX1T1, LOC105373896, SLC44A5, LOC105373893, SLC6A1, TAFA2, KCTD8
